TG(20:0/22:5(7Z,10Z,13Z,16Z,19Z)/20:2n6)
Homo sapiens, Harmonizome dataset HMDB Metabolites of Enzymes

Link: http://www.hmdb.ca/metabolites/HMDB46192
Set type: metabolite
Association: protein-metabolite associations by manual literature curation
Measurement: association by literature curation

Genes (34):
APOA1, APOA4, APOA5, APOB, APOC3, APOE, CD36, CEL, CES1, CETP, CPT1A, CPT1B, CPT2, DGAT1, DGAT2, LIPA, LIPC, LIPE, LIPF, LIPG, LPL, MGLL, MOGAT1, MOGAT2, MOGAT3,
MTTP, P4HB, PLB1, PNLIP, PNLIPRP1, PNLIPRP2, PNPLA3, PNPLA4, SLC27A1
